Gene set: Fatty Liver, Alcoholic
Species: Homo sapiens
Database: Enrichr library DisGeNET
Set type: genes associated with a disease
Resource: https://www.disgenet.org

Genes (59):
IL18, TNF, CAT, CPS1, AFP, PLAU, IKBKG, INSIG1, OPA1, NQO1, ABCC2, IL6, APOB, LPIN1, RELA, IL13RA2, ACACA, ADIPOQ, ACACB, HFE, CNR1, PPARGC1A, MIR217, TXN, SUOX,
SOD1, NFKB1, SLC27A4, LGALS3, MC4R, PPARA, CTSB, PTGS2, PTEN, OTC, ABCC3, ATF6, LDLR, SERPINB3, LEP, FIS1, UCP2, MTTP, IL1B, MFN2, CYP2E1, PPARG, SERPINB4, ABCA1, HSPA5,
HLA-B, LRP6, TGFB1, DGAT2, SIRT1, ADK, IL10, GCK, HLA-A
